UMP catabolic process
Canis lupus familiaris, Gene Ontology annotations

The chemical reactions and pathways resulting in the breakdown of UMP, uridine monophosphate.

Identifier: GO:0046050
Synonyms: UMP breakdown; UMP catabolism; UMP degradation
Parent terms: is a pyrimidine ribonucleoside monophosphate catabolic process; is a pyrimidine ribonucleotide catabolic process; is a UMP metabolic process
Aspect: biological process
Evidence codes: IEA electronic annotation

Genes annotated directly (2):
- DPYS (dihydropyrimidinase): involved in, IEA
- NT5C (5', 3'-nucleotidase, cytosolic): involved in, IEA
